Organism: Homo sapiens
Source: miEAA, GO Annotations indirect mature

microRNAs (84):
hsa-let-7b-5p hsa-miR-1-3p hsa-miR-106b-5p hsa-miR-1199-5p hsa-miR-1207-5p hsa-miR-124-3p hsa-miR-1271-5p hsa-miR-1289 hsa-miR-129-5p hsa-miR-130b-3p hsa-miR-1323 hsa-miR-1343-5p hsa-miR-144-3p hsa-miR-146b-3p hsa-miR-148b-3p hsa-miR-152-3p hsa-miR-152-5p hsa-miR-153-3p hsa-miR-182-5p hsa-miR-1908-5p hsa-miR-190a-5p hsa-miR-190b-5p hsa-miR-199a-3p hsa-miR-199a-5p hsa-miR-203a-3p
hsa-miR-205-5p hsa-miR-214-3p hsa-miR-219a-5p hsa-miR-22-3p hsa-miR-26b-5p hsa-miR-302c-5p hsa-miR-3127-3p hsa-miR-3157-3p hsa-miR-3173-5p hsa-miR-3179 hsa-miR-3184-3p hsa-miR-3198 hsa-miR-320a-3p hsa-miR-324-3p hsa-miR-335-5p hsa-miR-338-5p hsa-miR-34a-5p hsa-miR-34b-3p hsa-miR-34c-5p hsa-miR-3691-3p hsa-miR-376a-5p hsa-miR-4272 hsa-miR-4294 hsa-miR-4309 hsa-miR-4640-3p
hsa-miR-4677-3p hsa-miR-4693-3p hsa-miR-4760-5p hsa-miR-4764-5p hsa-miR-484 hsa-miR-485-5p hsa-miR-5008-3p hsa-miR-506-3p hsa-miR-516b-5p hsa-miR-520c-3p hsa-miR-545-3p hsa-miR-548o-3p hsa-miR-552-5p hsa-miR-604 hsa-miR-647 hsa-miR-6737-3p hsa-miR-6751-3p hsa-miR-6756-3p hsa-miR-6757-5p hsa-miR-6799-3p hsa-miR-6807-5p hsa-miR-6809-5p hsa-miR-6864-5p hsa-miR-7-5p hsa-miR-7157-3p
hsa-miR-7158-5p hsa-miR-7515 hsa-miR-7976 hsa-miR-8061 hsa-miR-874-3p hsa-miR-9-5p hsa-miR-93-3p hsa-miR-93-5p hsa-miR-939-5p

microRNA set: positive regulation of endocytosis (GO:0045807)
